Organism: Homo sapiens
Source: Harmonizome dataset Pathway Commons Protein-Protein Interactions
Set type: interacting protein
Association: protein-protein associations from low-throughput or high-throughput protein-protein interaction data
Measurement: association by data aggregation

Genes (33):
- UBC (ubiquitin C)
- DNMT1 (DNA methyltransferase 1)
- RELA (RELA proto-oncogene, NF-kB subunit)
- H3-4 (H3.4 histone, cluster member)
- L3MBTL1 (L3MBTL histone methyl-lysine binding protein 1)
- PRKAR1A (protein kinase cAMP-dependent type I regulatory subunit alpha)
- TAF6 (TATA-box binding protein associated factor 6)
- HCFC1 (host cell factor C1)
- TAF10 (TATA-box binding protein associated factor 10)
- RB1 (RB transcriptional corepressor 1)
- STEAP3 (STEAP3 metalloreductase)
- H4C6 (H4 clustered histone 6)
- DPY30 (dpy-30 histone methyltransferase complex regulatory subunit)
- TAF7 (TATA-box binding protein associated factor 7)
- AR (androgen receptor)
- MYOD1 (myogenic differentiation 1)
- ESR1 (estrogen receptor 1)
- H3C15 (H3 clustered histone 15)
- H3C2 (H3 clustered histone 2)
- STAT3 (signal transducer and activator of transcription 3)
- SOX2 (SRY-box transcription factor 2)
- E2F1 (E2F transcription factor 1)
- SERTAD1 (SERTA domain containing 1)
- H3-3A (H3.3 histone A)
- PPP1R12A (protein phosphatase 1 regulatory subunit 12A)
- A1BG (alpha-1-B glycoprotein)
- SMARCA4 (SWI/SNF related BAF chromatin remodeling complex subunit ATPase 4)
- KLF4 (KLF transcription factor 4)
- MED1 (mediator complex subunit 1)
- TBP (TATA-box binding protein)
- NR2F2 (nuclear receptor subfamily 2 group F member 2)
- TP53 (tumor protein p53)
- SIRT1 (sirtuin 1)

Gene set: SETD7
SET domain containing (lysine methyltransferase) 7.  (NCBI Entrez Gene Database, 80854)
Link: http://www.ncbi.nlm.nih.gov/gene/80854
